negative regulation of cellular response to hepatocyte growth factor stimulus (GO:2001113)
Mus musculus, miEAA, GO Annotations indirect mature

microRNAs (1):
mmu-miR-511-3p
